Organism: Homo sapiens
Source: miEAA, NPInter mature

microRNAs (55):
hsa-miR-1182 hsa-miR-1226-3p hsa-miR-124-3p hsa-miR-1252-5p hsa-miR-125b-2-3p hsa-miR-1264 hsa-miR-1304-5p hsa-miR-130a-3p hsa-miR-130b-3p hsa-miR-1323 hsa-miR-154-3p hsa-miR-15b-3p hsa-miR-16-1-3p hsa-miR-1909-3p hsa-miR-193a-3p hsa-miR-196a-3p hsa-miR-196b-3p hsa-miR-19a-3p hsa-miR-19b-1-5p hsa-miR-216a-3p hsa-miR-300 hsa-miR-301a-3p hsa-miR-301b-3p hsa-miR-3065-3p hsa-miR-3119
hsa-miR-3142 hsa-miR-3158-3p hsa-miR-3180-3p hsa-miR-3183 hsa-miR-3188 hsa-miR-381-3p hsa-miR-4295 hsa-miR-449c-3p hsa-miR-454-3p hsa-miR-485-3p hsa-miR-487a-3p hsa-miR-493-3p hsa-miR-506-3p hsa-miR-511-5p hsa-miR-513b-5p hsa-miR-519a-3p hsa-miR-519b-3p hsa-miR-519c-3p hsa-miR-548m hsa-miR-548o-3p hsa-miR-548p hsa-miR-561-3p hsa-miR-570-3p hsa-miR-577 hsa-miR-615-3p
hsa-miR-630 hsa-miR-650 hsa-miR-661 hsa-miR-770-5p hsa-miR-892b

microRNA set: CHERP
